Organism: Homo sapiens
Source: miEAA, KEGG mature

microRNAs (1619):
hsa-let-7a-3p, hsa-let-7a-5p, hsa-let-7b-3p, hsa-let-7b-5p, hsa-let-7c-3p, hsa-let-7c-5p, hsa-let-7d-5p, hsa-let-7e-5p, hsa-let-7f-1-3p, hsa-let-7f-2-3p, hsa-let-7f-5p, hsa-let-7g-3p, hsa-let-7g-5p, hsa-let-7i-5p, hsa-miR-1-3p, hsa-miR-1-5p, hsa-miR-100-3p, hsa-miR-100-5p, hsa-miR-101-3p, hsa-miR-101-5p, hsa-miR-103a-2-5p, hsa-miR-103a-3p, hsa-miR-103b, hsa-miR-106a-3p, hsa-miR-106a-5p,
hsa-miR-106b-3p, hsa-miR-106b-5p, hsa-miR-107, hsa-miR-10a-5p, hsa-miR-10b-3p, hsa-miR-10b-5p, hsa-miR-1181, hsa-miR-1183, hsa-miR-1184, hsa-miR-1185-1-3p, hsa-miR-1185-2-3p, hsa-miR-1197, hsa-miR-1199-5p, hsa-miR-1200, hsa-miR-1202, hsa-miR-1203, hsa-miR-1207-3p, hsa-miR-1207-5p, hsa-miR-1208, hsa-miR-122-5p, hsa-miR-1224-3p, hsa-miR-1224-5p, hsa-miR-1225-3p, hsa-miR-1226-3p, hsa-miR-1228-3p,
hsa-miR-1228-5p, hsa-miR-1229-3p, hsa-miR-122b-5p, hsa-miR-1231, hsa-miR-1233-3p, hsa-miR-1233-5p, hsa-miR-1236-3p, hsa-miR-1237-3p, hsa-miR-1237-5p, hsa-miR-1238-5p, hsa-miR-124-3p, hsa-miR-1245a, hsa-miR-1247-3p, hsa-miR-1248, hsa-miR-1249-3p, hsa-miR-1249-5p, hsa-miR-1252-3p, hsa-miR-1252-5p, hsa-miR-1253, hsa-miR-1255a, hsa-miR-1255b-2-3p, hsa-miR-1255b-5p, hsa-miR-1258, hsa-miR-125a-3p, hsa-miR-125a-5p,
hsa-miR-125b-1-3p, hsa-miR-125b-5p, hsa-miR-126-3p, hsa-miR-126-5p, hsa-miR-1260a, hsa-miR-1260b, hsa-miR-1262, hsa-miR-1264, hsa-miR-1265, hsa-miR-1266-3p, hsa-miR-1266-5p, hsa-miR-1267, hsa-miR-127-5p, hsa-miR-1270, hsa-miR-1271-5p, hsa-miR-1273h-3p, hsa-miR-1273h-5p, hsa-miR-1275, hsa-miR-1276, hsa-miR-1277-3p, hsa-miR-1277-5p, hsa-miR-128-1-5p, hsa-miR-128-2-5p, hsa-miR-128-3p, hsa-miR-1281,
hsa-miR-1283, hsa-miR-1285-3p, hsa-miR-1286, hsa-miR-1288-5p, hsa-miR-1289, hsa-miR-129-1-3p, hsa-miR-129-2-3p, hsa-miR-129-5p, hsa-miR-1292-3p, hsa-miR-1294, hsa-miR-1295b-5p, hsa-miR-1296-5p, hsa-miR-1297, hsa-miR-1301-3p, hsa-miR-1303, hsa-miR-1304-3p, hsa-miR-1304-5p, hsa-miR-1305, hsa-miR-1306-3p, hsa-miR-1306-5p, hsa-miR-1307-3p, hsa-miR-130a-3p, hsa-miR-130b-3p, hsa-miR-130b-5p, hsa-miR-132-3p,
hsa-miR-1321, hsa-miR-133a-3p, hsa-miR-133b, hsa-miR-134-3p, hsa-miR-134-5p, hsa-miR-1343-3p, hsa-miR-1343-5p, hsa-miR-135a-5p, hsa-miR-135b-3p, hsa-miR-135b-5p, hsa-miR-136-5p, hsa-miR-137-3p, hsa-miR-138-5p, hsa-miR-139-3p, hsa-miR-139-5p, hsa-miR-140-3p, hsa-miR-140-5p, hsa-miR-141-3p, hsa-miR-142-3p, hsa-miR-142-5p, hsa-miR-143-3p, hsa-miR-143-5p, hsa-miR-144-3p, hsa-miR-145-5p, hsa-miR-1468-3p,
hsa-miR-146a-3p, hsa-miR-146a-5p, hsa-miR-146b-5p, hsa-miR-1470, hsa-miR-147a, hsa-miR-148a-3p, hsa-miR-148b-3p, hsa-miR-149-3p, hsa-miR-149-5p, hsa-miR-150-3p, hsa-miR-150-5p, hsa-miR-151a-3p, hsa-miR-151a-5p, hsa-miR-152-3p, hsa-miR-153-3p, hsa-miR-153-5p, hsa-miR-1537-3p, hsa-miR-1539, hsa-miR-155-3p, hsa-miR-155-5p, hsa-miR-15a-3p, hsa-miR-15a-5p, hsa-miR-15b-3p, hsa-miR-15b-5p, hsa-miR-16-1-3p,
hsa-miR-16-5p, hsa-miR-17-5p, hsa-miR-181a-2-3p, hsa-miR-181a-5p, hsa-miR-181b-2-3p, hsa-miR-181b-3p, hsa-miR-181b-5p, hsa-miR-181c-3p, hsa-miR-181c-5p, hsa-miR-181d-3p, hsa-miR-181d-5p, hsa-miR-182-5p, hsa-miR-1825, hsa-miR-1827, hsa-miR-183-5p, hsa-miR-184, hsa-miR-185-5p, hsa-miR-186-3p, hsa-miR-186-5p, hsa-miR-187-3p, hsa-miR-187-5p, hsa-miR-188-3p, hsa-miR-188-5p, hsa-miR-18a-3p, hsa-miR-18a-5p,
hsa-miR-18b-5p, hsa-miR-1909-3p, hsa-miR-190a-3p, hsa-miR-190a-5p, hsa-miR-190b-5p, hsa-miR-191-3p, hsa-miR-191-5p, hsa-miR-1910-3p, hsa-miR-1912-3p, hsa-miR-1913, hsa-miR-1915-3p, hsa-miR-192-5p, hsa-miR-193a-3p, hsa-miR-193b-3p, hsa-miR-193b-5p, hsa-miR-194-3p, hsa-miR-194-5p, hsa-miR-195-5p, hsa-miR-196a-3p, hsa-miR-196a-5p, hsa-miR-196b-5p, hsa-miR-197-3p, hsa-miR-197-5p, hsa-miR-1972, hsa-miR-1976,
hsa-miR-199a-5p, hsa-miR-199b-5p, hsa-miR-19a-3p, hsa-miR-19a-5p, hsa-miR-19b-1-5p, hsa-miR-19b-2-5p, hsa-miR-19b-3p, hsa-miR-200a-3p, hsa-miR-200a-5p, hsa-miR-200b-5p, hsa-miR-200c-3p, hsa-miR-200c-5p, hsa-miR-202-3p, hsa-miR-202-5p, hsa-miR-203a-3p, hsa-miR-203a-5p, hsa-miR-204-3p, hsa-miR-204-5p, hsa-miR-205-3p, hsa-miR-205-5p, hsa-miR-2052, hsa-miR-2054, hsa-miR-206, hsa-miR-208a-3p, hsa-miR-208b-3p,
hsa-miR-208b-5p, hsa-miR-20a-3p, hsa-miR-20a-5p, hsa-miR-20b-3p, hsa-miR-20b-5p, hsa-miR-21-3p, hsa-miR-21-5p, hsa-miR-210-3p, hsa-miR-210-5p, hsa-miR-211-3p, hsa-miR-211-5p, hsa-miR-2110, hsa-miR-2114-3p, hsa-miR-2114-5p, hsa-miR-2115-5p, hsa-miR-212-3p, hsa-miR-212-5p, hsa-miR-214-3p, hsa-miR-214-5p, hsa-miR-215-5p, hsa-miR-216a-3p, hsa-miR-216a-5p, hsa-miR-216b-3p, hsa-miR-217-5p, hsa-miR-218-5p,
hsa-miR-219a-1-3p, hsa-miR-219b-3p, hsa-miR-22-3p, hsa-miR-221-3p, hsa-miR-221-5p, hsa-miR-222-3p, hsa-miR-223-3p, hsa-miR-223-5p, hsa-miR-224-3p, hsa-miR-224-5p, hsa-miR-2276-3p, hsa-miR-2276-5p, hsa-miR-2277-3p, hsa-miR-2278, hsa-miR-2355-3p, hsa-miR-2392, hsa-miR-23a-3p, hsa-miR-23a-5p, hsa-miR-23b-3p, hsa-miR-23b-5p, hsa-miR-24-3p, hsa-miR-2467-3p, hsa-miR-25-3p, hsa-miR-25-5p, hsa-miR-2681-3p,
hsa-miR-2681-5p, hsa-miR-2682-5p, hsa-miR-26a-5p, hsa-miR-26b-3p, hsa-miR-26b-5p, hsa-miR-27a-3p, hsa-miR-27b-3p, hsa-miR-27b-5p, hsa-miR-28-5p, hsa-miR-296-3p, hsa-miR-296-5p, hsa-miR-297, hsa-miR-299-3p, hsa-miR-299-5p, hsa-miR-29a-3p, hsa-miR-29a-5p, hsa-miR-29b-1-5p, hsa-miR-29b-3p, hsa-miR-300, hsa-miR-301a-3p, hsa-miR-301b-3p, hsa-miR-302a-3p, hsa-miR-302a-5p, hsa-miR-302b-3p, hsa-miR-302b-5p,
hsa-miR-302c-3p, hsa-miR-302c-5p, hsa-miR-302d-3p, hsa-miR-302d-5p, hsa-miR-302e, hsa-miR-302f, hsa-miR-3064-3p, hsa-miR-3065-3p, hsa-miR-3065-5p, hsa-miR-3074-5p, hsa-miR-30a-3p, hsa-miR-30a-5p, hsa-miR-30b-3p, hsa-miR-30b-5p, hsa-miR-30c-1-3p, hsa-miR-30c-2-3p, hsa-miR-30c-5p, hsa-miR-30d-3p, hsa-miR-30d-5p, hsa-miR-30e-3p, hsa-miR-30e-5p, hsa-miR-31-3p, hsa-miR-31-5p, hsa-miR-3116, hsa-miR-3117-5p,
hsa-miR-3118, hsa-miR-3119, hsa-miR-3120-3p, hsa-miR-3120-5p, hsa-miR-3121-3p, hsa-miR-3122, hsa-miR-3123, hsa-miR-3124-3p, hsa-miR-3125, hsa-miR-3126-5p, hsa-miR-3127-3p, hsa-miR-3130-3p, hsa-miR-3132, hsa-miR-3133, hsa-miR-3135a, hsa-miR-3135b, hsa-miR-3136-5p, hsa-miR-3137, hsa-miR-3139, hsa-miR-3140-3p, hsa-miR-3149, hsa-miR-3150a-3p, hsa-miR-3150a-5p, hsa-miR-3150b-3p, hsa-miR-3150b-5p,
hsa-miR-3152-3p, hsa-miR-3152-5p, hsa-miR-3153, hsa-miR-3154, hsa-miR-3156-3p, hsa-miR-3156-5p, hsa-miR-3160-3p, hsa-miR-3160-5p, hsa-miR-3161, hsa-miR-3164, hsa-miR-3165, hsa-miR-3166, hsa-miR-3170, hsa-miR-3173-3p, hsa-miR-3174, hsa-miR-3175, hsa-miR-3176, hsa-miR-3177-5p, hsa-miR-3178, hsa-miR-3179, hsa-miR-3180, hsa-miR-3180-3p, hsa-miR-3180-5p, hsa-miR-3182, hsa-miR-3183,
hsa-miR-3187-3p, hsa-miR-3187-5p, hsa-miR-3189-3p, hsa-miR-3190-5p, hsa-miR-3191-5p, hsa-miR-3192-3p, hsa-miR-3192-5p, hsa-miR-3194-3p, hsa-miR-3194-5p, hsa-miR-3196, hsa-miR-3197, hsa-miR-3198, hsa-miR-3199, hsa-miR-32-3p, hsa-miR-32-5p, hsa-miR-3200-5p, hsa-miR-3201, hsa-miR-3202, hsa-miR-320a-3p, hsa-miR-323a-3p, hsa-miR-324-3p, hsa-miR-325, hsa-miR-326, hsa-miR-329-3p, hsa-miR-329-5p,
hsa-miR-330-5p, hsa-miR-331-3p, hsa-miR-331-5p, hsa-miR-335-3p, hsa-miR-335-5p, hsa-miR-337-3p, hsa-miR-338-3p, hsa-miR-33a-3p, hsa-miR-340-3p, hsa-miR-340-5p, hsa-miR-342-3p, hsa-miR-342-5p, hsa-miR-345-5p, hsa-miR-346, hsa-miR-34a-3p, hsa-miR-34a-5p, hsa-miR-34b-3p, hsa-miR-34b-5p, hsa-miR-34c-3p, hsa-miR-34c-5p, hsa-miR-3529-3p, hsa-miR-3529-5p, hsa-miR-3605-5p, hsa-miR-3606-3p, hsa-miR-3609,
hsa-miR-361-3p, hsa-miR-361-5p, hsa-miR-3611, hsa-miR-3612, hsa-miR-3613-3p, hsa-miR-3613-5p, hsa-miR-3614-3p, hsa-miR-3614-5p, hsa-miR-3615, hsa-miR-3616-5p, hsa-miR-3617-3p, hsa-miR-3619-3p, hsa-miR-3619-5p, hsa-miR-362-3p, hsa-miR-362-5p, hsa-miR-3620-3p, hsa-miR-3622b-5p, hsa-miR-363-3p, hsa-miR-363-5p, hsa-miR-3650, hsa-miR-3652, hsa-miR-3655, hsa-miR-3658, hsa-miR-365a-3p, hsa-miR-365a-5p,
hsa-miR-365b-3p, hsa-miR-365b-5p, hsa-miR-3660, hsa-miR-3661, hsa-miR-3662, hsa-miR-3664-5p, hsa-miR-3665, hsa-miR-3666, hsa-miR-3667-3p, hsa-miR-3667-5p, hsa-miR-367-3p, hsa-miR-367-5p, hsa-miR-3671, hsa-miR-3672, hsa-miR-3674, hsa-miR-3675-3p, hsa-miR-3678-3p, hsa-miR-3679-3p, hsa-miR-3680-3p, hsa-miR-3681-3p, hsa-miR-3682-3p, hsa-miR-3682-5p, hsa-miR-3685, hsa-miR-3688-3p, hsa-miR-3689a-3p,
hsa-miR-3689b-3p, hsa-miR-3689c, hsa-miR-3689d, hsa-miR-369-3p, hsa-miR-3690, hsa-miR-3691-3p, hsa-miR-3691-5p, hsa-miR-3692-3p, hsa-miR-3692-5p, hsa-miR-370-3p, hsa-miR-3714, hsa-miR-371a-5p, hsa-miR-371b-3p, hsa-miR-371b-5p, hsa-miR-372-3p, hsa-miR-372-5p, hsa-miR-373-3p, hsa-miR-373-5p, hsa-miR-374a-3p, hsa-miR-374a-5p, hsa-miR-374b-5p, hsa-miR-375-3p, hsa-miR-376a-3p, hsa-miR-376a-5p, hsa-miR-376b-3p,
hsa-miR-376c-3p, hsa-miR-377-3p, hsa-miR-377-5p, hsa-miR-378a-3p, hsa-miR-378a-5p, hsa-miR-378b, hsa-miR-378c, hsa-miR-378d, hsa-miR-378e, hsa-miR-378f, hsa-miR-378g, hsa-miR-378h, hsa-miR-378i, hsa-miR-378j, hsa-miR-379-5p, hsa-miR-381-3p, hsa-miR-381-5p, hsa-miR-383-3p, hsa-miR-383-5p, hsa-miR-384, hsa-miR-3908, hsa-miR-3909, hsa-miR-3910, hsa-miR-3911, hsa-miR-3912-5p,
hsa-miR-3913-3p, hsa-miR-3913-5p, hsa-miR-3914, hsa-miR-3915, hsa-miR-3916, hsa-miR-3919, hsa-miR-3920, hsa-miR-3922-3p, hsa-miR-3922-5p, hsa-miR-3924, hsa-miR-3925-3p, hsa-miR-3925-5p, hsa-miR-3926, hsa-miR-3927-3p, hsa-miR-3927-5p, hsa-miR-3928-3p, hsa-miR-3928-5p, hsa-miR-3929, hsa-miR-3934-3p, hsa-miR-3934-5p, hsa-miR-3941, hsa-miR-3942-5p, hsa-miR-3943, hsa-miR-3972, hsa-miR-3973,
hsa-miR-3976, hsa-miR-3978, hsa-miR-409-3p, hsa-miR-410-3p, hsa-miR-411-5p, hsa-miR-412-3p, hsa-miR-422a, hsa-miR-423-5p, hsa-miR-424-5p, hsa-miR-425-5p, hsa-miR-4252, hsa-miR-4254, hsa-miR-4256, hsa-miR-4257, hsa-miR-4260, hsa-miR-4263, hsa-miR-4266, hsa-miR-4267, hsa-miR-4269, hsa-miR-4270, hsa-miR-4271, hsa-miR-4272, hsa-miR-4275, hsa-miR-4279, hsa-miR-4280,
hsa-miR-4282, hsa-miR-4284, hsa-miR-4286, hsa-miR-4287, hsa-miR-4288, hsa-miR-429, hsa-miR-4290, hsa-miR-4291, hsa-miR-4292, hsa-miR-4293, hsa-miR-4294, hsa-miR-4295, hsa-miR-4297, hsa-miR-4300, hsa-miR-4301, hsa-miR-4302, hsa-miR-4303, hsa-miR-4304, hsa-miR-4305, hsa-miR-4306, hsa-miR-4308, hsa-miR-4309, hsa-miR-431-5p, hsa-miR-4310, hsa-miR-4311,
hsa-miR-4313, hsa-miR-4314, hsa-miR-4315, hsa-miR-4316, hsa-miR-4319, hsa-miR-432-5p, hsa-miR-4320, hsa-miR-4323, hsa-miR-4324, hsa-miR-4325, hsa-miR-4326, hsa-miR-4327, hsa-miR-4328, hsa-miR-4330, hsa-miR-4418, hsa-miR-4420, hsa-miR-4422, hsa-miR-4423-5p, hsa-miR-4426, hsa-miR-4430, hsa-miR-4433a-3p, hsa-miR-4433a-5p, hsa-miR-4433b-5p, hsa-miR-4434, hsa-miR-4435,
hsa-miR-4436a, hsa-miR-4436b-3p, hsa-miR-4436b-5p, hsa-miR-4438, hsa-miR-4439, hsa-miR-4441, hsa-miR-4442, hsa-miR-4446-5p, hsa-miR-4450, hsa-miR-4451, hsa-miR-4453, hsa-miR-4454, hsa-miR-4455, hsa-miR-4458, hsa-miR-4463, hsa-miR-4464, hsa-miR-4465, hsa-miR-4469, hsa-miR-4470, hsa-miR-4471, hsa-miR-4473, hsa-miR-4474-3p, hsa-miR-4476, hsa-miR-4478, hsa-miR-4479,
hsa-miR-448, hsa-miR-4480, hsa-miR-4481, hsa-miR-4485-5p, hsa-miR-4486, hsa-miR-4487, hsa-miR-4488, hsa-miR-4494, hsa-miR-4496, hsa-miR-4499, hsa-miR-449a, hsa-miR-449b-3p, hsa-miR-449b-5p, hsa-miR-449c-5p, hsa-miR-4500, hsa-miR-4501, hsa-miR-4505, hsa-miR-4508, hsa-miR-450a-1-3p, hsa-miR-450a-2-3p, hsa-miR-450b-3p, hsa-miR-4510, hsa-miR-4511, hsa-miR-4513, hsa-miR-4514,
hsa-miR-4516, hsa-miR-4518, hsa-miR-451a, hsa-miR-451b, hsa-miR-452-3p, hsa-miR-452-5p, hsa-miR-4521, hsa-miR-4522, hsa-miR-4524a-3p, hsa-miR-4524b-3p, hsa-miR-4525, hsa-miR-4526, hsa-miR-4529-5p, hsa-miR-4530, hsa-miR-4531, hsa-miR-4533, hsa-miR-4534, hsa-miR-4537, hsa-miR-4538, hsa-miR-4539, hsa-miR-454-3p, hsa-miR-454-5p, hsa-miR-455-3p, hsa-miR-4632-5p, hsa-miR-4633-5p,
hsa-miR-4635, hsa-miR-4638-3p, hsa-miR-4638-5p, hsa-miR-4639-3p, hsa-miR-4639-5p, hsa-miR-4640-5p, hsa-miR-4641, hsa-miR-4642, hsa-miR-4643, hsa-miR-4644, hsa-miR-4645-5p, hsa-miR-4646-5p, hsa-miR-4647, hsa-miR-4649-3p, hsa-miR-4649-5p, hsa-miR-4650-3p, hsa-miR-4650-5p, hsa-miR-4651, hsa-miR-4659a-3p, hsa-miR-4659b-3p, hsa-miR-466, hsa-miR-4661-5p, hsa-miR-4662a-5p, hsa-miR-4662b, hsa-miR-4663,
hsa-miR-4664-5p, hsa-miR-4665-5p, hsa-miR-4666a-3p, hsa-miR-4666a-5p, hsa-miR-4667-3p, hsa-miR-4667-5p, hsa-miR-4668-3p, hsa-miR-4668-5p, hsa-miR-4670-3p, hsa-miR-4671-3p, hsa-miR-4673, hsa-miR-4676-3p, hsa-miR-4676-5p, hsa-miR-4677-3p, hsa-miR-4678, hsa-miR-4680-5p, hsa-miR-4682, hsa-miR-4683, hsa-miR-4684-5p, hsa-miR-4685-3p, hsa-miR-4685-5p, hsa-miR-4688, hsa-miR-4689, hsa-miR-4690-3p, hsa-miR-4690-5p,
hsa-miR-4691-3p, hsa-miR-4691-5p, hsa-miR-4692, hsa-miR-4693-3p, hsa-miR-4693-5p, hsa-miR-4694-3p, hsa-miR-4695-3p, hsa-miR-4695-5p, hsa-miR-4697-5p, hsa-miR-4698, hsa-miR-4699-3p, hsa-miR-4700-5p, hsa-miR-4701-3p, hsa-miR-4701-5p, hsa-miR-4703-5p, hsa-miR-4704-3p, hsa-miR-4705, hsa-miR-4708-3p, hsa-miR-4708-5p, hsa-miR-4709-3p, hsa-miR-4711-3p, hsa-miR-4712-5p, hsa-miR-4713-3p, hsa-miR-4713-5p, hsa-miR-4715-3p,
hsa-miR-4716-3p, hsa-miR-4716-5p, hsa-miR-4719, hsa-miR-4720-3p, hsa-miR-4722-3p, hsa-miR-4722-5p, hsa-miR-4723-3p, hsa-miR-4723-5p, hsa-miR-4724-5p, hsa-miR-4725-3p, hsa-miR-4725-5p, hsa-miR-4726-3p, hsa-miR-4726-5p, hsa-miR-4727-5p, hsa-miR-4728-3p, hsa-miR-4728-5p, hsa-miR-4729, hsa-miR-4731-5p, hsa-miR-4732-5p, hsa-miR-4733-3p, hsa-miR-4735-3p, hsa-miR-4735-5p, hsa-miR-4736, hsa-miR-4737, hsa-miR-4738-3p,
hsa-miR-4738-5p, hsa-miR-4739, hsa-miR-4742-5p, hsa-miR-4745-5p, hsa-miR-4747-5p, hsa-miR-4748, hsa-miR-4749-3p, hsa-miR-4751, hsa-miR-4753-3p, hsa-miR-4753-5p, hsa-miR-4755-3p, hsa-miR-4755-5p, hsa-miR-4756-3p, hsa-miR-4756-5p, hsa-miR-4757-5p, hsa-miR-4758-3p, hsa-miR-4758-5p, hsa-miR-4760-3p, hsa-miR-4761-5p, hsa-miR-4762-3p, hsa-miR-4762-5p, hsa-miR-4763-3p, hsa-miR-4763-5p, hsa-miR-4764-5p, hsa-miR-4766-3p,
hsa-miR-4767, hsa-miR-4768-3p, hsa-miR-4768-5p, hsa-miR-4770, hsa-miR-4771, hsa-miR-4772-3p, hsa-miR-4774-3p, hsa-miR-4775, hsa-miR-4777-3p, hsa-miR-4777-5p, hsa-miR-4778-3p, hsa-miR-4778-5p, hsa-miR-4779, hsa-miR-4780, hsa-miR-4781-3p, hsa-miR-4782-5p, hsa-miR-4783-5p, hsa-miR-4784, hsa-miR-4785, hsa-miR-4786-3p, hsa-miR-4786-5p, hsa-miR-4787-3p, hsa-miR-4789-3p, hsa-miR-4789-5p, hsa-miR-4790-5p,
hsa-miR-4791, hsa-miR-4793-3p, hsa-miR-4793-5p, hsa-miR-4795-3p, hsa-miR-4795-5p, hsa-miR-4796-3p, hsa-miR-4796-5p, hsa-miR-4797-5p, hsa-miR-4798-3p, hsa-miR-4798-5p, hsa-miR-4799-5p, hsa-miR-4804-3p, hsa-miR-4804-5p, hsa-miR-483-3p, hsa-miR-483-5p, hsa-miR-484, hsa-miR-485-3p, hsa-miR-485-5p, hsa-miR-486-3p, hsa-miR-486-5p, hsa-miR-487a-5p, hsa-miR-487b-5p, hsa-miR-488-3p, hsa-miR-488-5p, hsa-miR-490-3p,
hsa-miR-490-5p, hsa-miR-493-3p, hsa-miR-493-5p, hsa-miR-494-3p, hsa-miR-494-5p, hsa-miR-495-3p, hsa-miR-496, hsa-miR-497-5p, hsa-miR-498-5p, hsa-miR-499a-3p, hsa-miR-499a-5p, hsa-miR-499b-3p, hsa-miR-499b-5p, hsa-miR-5000-3p, hsa-miR-5001-3p, hsa-miR-5002-5p, hsa-miR-5003-3p, hsa-miR-5003-5p, hsa-miR-5004-5p, hsa-miR-5006-3p, hsa-miR-5008-3p, hsa-miR-5009-3p, hsa-miR-5009-5p, hsa-miR-500a-3p, hsa-miR-500b-3p,
hsa-miR-500b-5p, hsa-miR-501-3p, hsa-miR-501-5p, hsa-miR-5010-3p, hsa-miR-5010-5p, hsa-miR-5011-5p, hsa-miR-502-3p, hsa-miR-503-3p, hsa-miR-503-5p, hsa-miR-504-3p, hsa-miR-504-5p, hsa-miR-5047, hsa-miR-505-3p, hsa-miR-505-5p, hsa-miR-506-3p, hsa-miR-508-3p, hsa-miR-508-5p, hsa-miR-5087, hsa-miR-5088-3p, hsa-miR-5088-5p, hsa-miR-5089-5p, hsa-miR-509-3-5p, hsa-miR-509-5p, hsa-miR-5090, hsa-miR-5093,
hsa-miR-510-3p, hsa-miR-510-5p, hsa-miR-5100, hsa-miR-511-3p, hsa-miR-511-5p, hsa-miR-512-3p, hsa-miR-513a-3p, hsa-miR-513a-5p, hsa-miR-513b-3p, hsa-miR-513c-3p, hsa-miR-513c-5p, hsa-miR-514b-5p, hsa-miR-515-5p, hsa-miR-516a-3p, hsa-miR-516b-3p, hsa-miR-516b-5p, hsa-miR-517-5p, hsa-miR-5186, hsa-miR-5187-3p, hsa-miR-5187-5p, hsa-miR-5189-5p, hsa-miR-518a-3p, hsa-miR-518a-5p, hsa-miR-518b, hsa-miR-518c-3p,
hsa-miR-518c-5p, hsa-miR-518d-3p, hsa-miR-518f-3p, hsa-miR-5190, hsa-miR-5191, hsa-miR-5192, hsa-miR-5193, hsa-miR-5195-5p, hsa-miR-5196-5p, hsa-miR-5197-3p, hsa-miR-5197-5p, hsa-miR-519a-3p, hsa-miR-519b-3p, hsa-miR-519c-3p, hsa-miR-519d-3p, hsa-miR-519d-5p, hsa-miR-519e-5p, hsa-miR-520a-3p, hsa-miR-520a-5p, hsa-miR-520b-3p, hsa-miR-520c-3p, hsa-miR-520d-3p, hsa-miR-520d-5p, hsa-miR-520e-3p, hsa-miR-520f-3p,
hsa-miR-520g-3p, hsa-miR-520h, hsa-miR-522-3p, hsa-miR-524-5p, hsa-miR-525-5p, hsa-miR-526b-3p, hsa-miR-526b-5p, hsa-miR-527, hsa-miR-532-3p, hsa-miR-532-5p, hsa-miR-539-3p, hsa-miR-541-5p, hsa-miR-542-3p, hsa-miR-544b, hsa-miR-545-5p, hsa-miR-548a-3p, hsa-miR-548a-5p, hsa-miR-548aa, hsa-miR-548ab, hsa-miR-548ac, hsa-miR-548ad-5p, hsa-miR-548ae-3p, hsa-miR-548ae-5p, hsa-miR-548ag, hsa-miR-548ah-3p,
hsa-miR-548ah-5p, hsa-miR-548ai, hsa-miR-548aj-3p, hsa-miR-548aj-5p, hsa-miR-548ak, hsa-miR-548am-3p, hsa-miR-548am-5p, hsa-miR-548ao-3p, hsa-miR-548ap-3p, hsa-miR-548ap-5p, hsa-miR-548aq-3p, hsa-miR-548aq-5p, hsa-miR-548ar-3p, hsa-miR-548ar-5p, hsa-miR-548as-5p, hsa-miR-548at-3p, hsa-miR-548au-3p, hsa-miR-548au-5p, hsa-miR-548av-5p, hsa-miR-548aw, hsa-miR-548ay-3p, hsa-miR-548ay-5p, hsa-miR-548az-3p, hsa-miR-548az-5p, hsa-miR-548b-3p,
hsa-miR-548b-5p, hsa-miR-548ba, hsa-miR-548bb-3p, hsa-miR-548bb-5p, hsa-miR-548c-3p, hsa-miR-548c-5p, hsa-miR-548d-3p, hsa-miR-548d-5p, hsa-miR-548e-3p, hsa-miR-548e-5p, hsa-miR-548f-3p, hsa-miR-548f-5p, hsa-miR-548g-5p, hsa-miR-548h-3p, hsa-miR-548h-5p, hsa-miR-548i, hsa-miR-548j-3p, hsa-miR-548j-5p, hsa-miR-548k, hsa-miR-548l, hsa-miR-548m, hsa-miR-548n, hsa-miR-548o-5p, hsa-miR-548p, hsa-miR-548q,
hsa-miR-548s, hsa-miR-548t-3p, hsa-miR-548t-5p, hsa-miR-548u, hsa-miR-548w, hsa-miR-548x-3p, hsa-miR-548x-5p, hsa-miR-548y, hsa-miR-548z, hsa-miR-549a-3p, hsa-miR-550a-3p, hsa-miR-550b-3p, hsa-miR-551b-5p, hsa-miR-552-5p, hsa-miR-554, hsa-miR-556-5p, hsa-miR-5571-3p, hsa-miR-5571-5p, hsa-miR-5572, hsa-miR-5579-3p, hsa-miR-5579-5p, hsa-miR-558, hsa-miR-5580-3p, hsa-miR-5580-5p, hsa-miR-5581-3p,
hsa-miR-5581-5p, hsa-miR-5582-3p, hsa-miR-5583-3p, hsa-miR-5584-5p, hsa-miR-5585-3p, hsa-miR-5586-3p, hsa-miR-5586-5p, hsa-miR-5589-3p, hsa-miR-5589-5p, hsa-miR-559, hsa-miR-5590-3p, hsa-miR-5591-5p, hsa-miR-561-3p, hsa-miR-562, hsa-miR-564, hsa-miR-567, hsa-miR-5680, hsa-miR-5681a, hsa-miR-5681b, hsa-miR-5684, hsa-miR-5685, hsa-miR-5688, hsa-miR-5689, hsa-miR-5690, hsa-miR-5691,
hsa-miR-5692a, hsa-miR-5692b, hsa-miR-5692c, hsa-miR-5693, hsa-miR-5694, hsa-miR-5695, hsa-miR-5696, hsa-miR-5697, hsa-miR-5698, hsa-miR-5699-5p, hsa-miR-570-3p, hsa-miR-570-5p, hsa-miR-5701, hsa-miR-5703, hsa-miR-5706, hsa-miR-573, hsa-miR-574-3p, hsa-miR-574-5p, hsa-miR-575, hsa-miR-576-3p, hsa-miR-576-5p, hsa-miR-577, hsa-miR-578, hsa-miR-5787, hsa-miR-579-3p,
hsa-miR-580-3p, hsa-miR-582-5p, hsa-miR-583, hsa-miR-584-5p, hsa-miR-587, hsa-miR-588, hsa-miR-589-3p, hsa-miR-590-3p, hsa-miR-590-5p, hsa-miR-591, hsa-miR-592, hsa-miR-593-3p, hsa-miR-595, hsa-miR-597-5p, hsa-miR-600, hsa-miR-603, hsa-miR-604, hsa-miR-605-3p, hsa-miR-605-5p, hsa-miR-606, hsa-miR-6069, hsa-miR-607, hsa-miR-6071, hsa-miR-6072, hsa-miR-6073,
hsa-miR-6074, hsa-miR-6077, hsa-miR-6079, hsa-miR-608, hsa-miR-6080, hsa-miR-6081, hsa-miR-6083, hsa-miR-6086, hsa-miR-6088, hsa-miR-6089, hsa-miR-6090, hsa-miR-610, hsa-miR-612, hsa-miR-6125, hsa-miR-6126, hsa-miR-6127, hsa-miR-6129, hsa-miR-6130, hsa-miR-6131, hsa-miR-6132, hsa-miR-6133, hsa-miR-6134, hsa-miR-615-3p, hsa-miR-615-5p, hsa-miR-616-3p,
hsa-miR-616-5p, hsa-miR-6165, hsa-miR-618, hsa-miR-619-3p, hsa-miR-619-5p, hsa-miR-620, hsa-miR-622, hsa-miR-623, hsa-miR-624-3p, hsa-miR-624-5p, hsa-miR-625-5p, hsa-miR-626, hsa-miR-627-3p, hsa-miR-628-3p, hsa-miR-629-3p, hsa-miR-629-5p, hsa-miR-630, hsa-miR-631, hsa-miR-632, hsa-miR-633, hsa-miR-635, hsa-miR-636, hsa-miR-637, hsa-miR-638, hsa-miR-640,
hsa-miR-642a-5p, hsa-miR-642b-5p, hsa-miR-647, hsa-miR-6499-3p, hsa-miR-650, hsa-miR-6500-3p, hsa-miR-6501-3p, hsa-miR-6501-5p, hsa-miR-6502-3p, hsa-miR-6504-3p, hsa-miR-6505-5p, hsa-miR-6506-5p, hsa-miR-6507-3p, hsa-miR-6507-5p, hsa-miR-6508-3p, hsa-miR-6509-3p, hsa-miR-6509-5p, hsa-miR-651-3p, hsa-miR-651-5p, hsa-miR-6510-3p, hsa-miR-6510-5p, hsa-miR-6511a-3p, hsa-miR-6511a-5p, hsa-miR-6511b-3p, hsa-miR-6511b-5p,
hsa-miR-6512-3p, hsa-miR-6513-3p, hsa-miR-6513-5p, hsa-miR-6514-3p, hsa-miR-6514-5p, hsa-miR-6515-3p, hsa-miR-6515-5p, hsa-miR-6516-5p, hsa-miR-652-5p, hsa-miR-653-3p, hsa-miR-653-5p, hsa-miR-654-3p, hsa-miR-655-3p, hsa-miR-655-5p, hsa-miR-656-3p, hsa-miR-658, hsa-miR-660-3p, hsa-miR-661, hsa-miR-663a, hsa-miR-664b-3p, hsa-miR-665, hsa-miR-668-5p, hsa-miR-671-5p, hsa-miR-6715b-3p, hsa-miR-6715b-5p,
hsa-miR-6716-5p, hsa-miR-6720-3p, hsa-miR-6720-5p, hsa-miR-6721-5p, hsa-miR-6722-3p, hsa-miR-6724-5p, hsa-miR-6726-3p, hsa-miR-6726-5p, hsa-miR-6727-3p, hsa-miR-6727-5p, hsa-miR-6728-3p, hsa-miR-6729-3p, hsa-miR-6729-5p, hsa-miR-6730-3p, hsa-miR-6730-5p, hsa-miR-6731-5p, hsa-miR-6732-3p, hsa-miR-6732-5p, hsa-miR-6733-3p, hsa-miR-6733-5p, hsa-miR-6734-3p, hsa-miR-6735-5p, hsa-miR-6736-3p, hsa-miR-6736-5p, hsa-miR-6737-3p,
hsa-miR-6737-5p, hsa-miR-6738-3p, hsa-miR-6739-5p, hsa-miR-6740-3p, hsa-miR-6740-5p, hsa-miR-6741-3p, hsa-miR-6742-3p, hsa-miR-6743-5p, hsa-miR-6744-3p, hsa-miR-6744-5p, hsa-miR-6745, hsa-miR-6747-3p, hsa-miR-6747-5p, hsa-miR-6749-3p, hsa-miR-675-3p, hsa-miR-675-5p, hsa-miR-6750-5p, hsa-miR-6751-3p, hsa-miR-6751-5p, hsa-miR-6752-3p, hsa-miR-6752-5p, hsa-miR-6754-3p, hsa-miR-6754-5p, hsa-miR-6755-5p, hsa-miR-6756-3p,
hsa-miR-6756-5p, hsa-miR-6758-3p, hsa-miR-6758-5p, hsa-miR-676-3p, hsa-miR-676-5p, hsa-miR-6760-3p, hsa-miR-6760-5p, hsa-miR-6762-3p, hsa-miR-6763-5p, hsa-miR-6764-5p, hsa-miR-6765-3p, hsa-miR-6765-5p, hsa-miR-6766-5p, hsa-miR-6768-3p, hsa-miR-6768-5p, hsa-miR-6769a-3p, hsa-miR-6769b-3p, hsa-miR-6770-5p, hsa-miR-6771-3p, hsa-miR-6773-5p, hsa-miR-6774-5p, hsa-miR-6775-5p, hsa-miR-6776-5p, hsa-miR-6777-3p, hsa-miR-6778-3p,
hsa-miR-6778-5p, hsa-miR-6779-5p, hsa-miR-6780a-3p, hsa-miR-6780a-5p, hsa-miR-6780b-3p, hsa-miR-6780b-5p, hsa-miR-6781-5p, hsa-miR-6782-3p, hsa-miR-6783-3p, hsa-miR-6783-5p, hsa-miR-6784-3p, hsa-miR-6784-5p, hsa-miR-6785-5p, hsa-miR-6787-3p, hsa-miR-6788-5p, hsa-miR-6790-3p, hsa-miR-6791-3p, hsa-miR-6791-5p, hsa-miR-6792-3p, hsa-miR-6793-3p, hsa-miR-6794-3p, hsa-miR-6794-5p, hsa-miR-6795-3p, hsa-miR-6795-5p, hsa-miR-6797-5p,
hsa-miR-6798-5p, hsa-miR-6799-5p, hsa-miR-6800-3p, hsa-miR-6800-5p, hsa-miR-6801-3p, hsa-miR-6802-3p, hsa-miR-6802-5p, hsa-miR-6803-5p, hsa-miR-6804-5p, hsa-miR-6805-3p, hsa-miR-6806-3p, hsa-miR-6806-5p, hsa-miR-6807-3p, hsa-miR-6807-5p, hsa-miR-6808-3p, hsa-miR-6808-5p, hsa-miR-6809-3p, hsa-miR-6809-5p, hsa-miR-6810-3p, hsa-miR-6810-5p, hsa-miR-6811-3p, hsa-miR-6811-5p, hsa-miR-6812-3p, hsa-miR-6812-5p, hsa-miR-6813-3p,
hsa-miR-6814-5p, hsa-miR-6815-3p, hsa-miR-6816-3p, hsa-miR-6816-5p, hsa-miR-6817-3p, hsa-miR-6818-3p, hsa-miR-6818-5p, hsa-miR-6819-3p, hsa-miR-6819-5p, hsa-miR-6820-3p, hsa-miR-6820-5p, hsa-miR-6821-3p, hsa-miR-6822-5p, hsa-miR-6823-3p, hsa-miR-6823-5p, hsa-miR-6825-5p, hsa-miR-6826-3p, hsa-miR-6827-3p, hsa-miR-6827-5p, hsa-miR-6828-5p, hsa-miR-6829-3p, hsa-miR-6831-5p, hsa-miR-6832-3p, hsa-miR-6832-5p, hsa-miR-6833-3p,
hsa-miR-6834-3p, hsa-miR-6834-5p, hsa-miR-6835-3p, hsa-miR-6835-5p, hsa-miR-6836-3p, hsa-miR-6836-5p, hsa-miR-6837-3p, hsa-miR-6837-5p, hsa-miR-6838-5p, hsa-miR-6839-5p, hsa-miR-6840-3p, hsa-miR-6842-3p, hsa-miR-6842-5p, hsa-miR-6845-3p, hsa-miR-6846-3p, hsa-miR-6846-5p, hsa-miR-6848-5p, hsa-miR-6849-3p, hsa-miR-6851-5p, hsa-miR-6852-3p, hsa-miR-6852-5p, hsa-miR-6853-5p, hsa-miR-6854-5p, hsa-miR-6855-3p, hsa-miR-6855-5p,
hsa-miR-6856-5p, hsa-miR-6857-3p, hsa-miR-6857-5p, hsa-miR-6858-3p, hsa-miR-6858-5p, hsa-miR-6859-5p, hsa-miR-6860, hsa-miR-6862-3p, hsa-miR-6864-3p, hsa-miR-6864-5p, hsa-miR-6866-3p, hsa-miR-6867-3p, hsa-miR-6867-5p, hsa-miR-6868-3p, hsa-miR-6869-5p, hsa-miR-6870-5p, hsa-miR-6871-3p, hsa-miR-6871-5p, hsa-miR-6872-3p, hsa-miR-6873-3p, hsa-miR-6875-3p, hsa-miR-6875-5p, hsa-miR-6876-3p, hsa-miR-6876-5p, hsa-miR-6877-3p,
hsa-miR-6877-5p, hsa-miR-6878-3p, hsa-miR-6878-5p, hsa-miR-6879-3p, hsa-miR-6879-5p, hsa-miR-6880-5p, hsa-miR-6881-3p, hsa-miR-6882-5p, hsa-miR-6883-3p, hsa-miR-6883-5p, hsa-miR-6884-3p, hsa-miR-6884-5p, hsa-miR-6885-3p, hsa-miR-6887-3p, hsa-miR-6887-5p, hsa-miR-6888-3p, hsa-miR-6888-5p, hsa-miR-6889-3p, hsa-miR-6890-3p, hsa-miR-6890-5p, hsa-miR-6891-3p, hsa-miR-6891-5p, hsa-miR-6892-3p, hsa-miR-6893-3p, hsa-miR-6893-5p,
hsa-miR-6894-3p, hsa-miR-6894-5p, hsa-miR-6895-3p, hsa-miR-7-1-3p, hsa-miR-7-2-3p, hsa-miR-7-5p, hsa-miR-708-3p, hsa-miR-708-5p, hsa-miR-7106-3p, hsa-miR-7106-5p, hsa-miR-711, hsa-miR-7110-3p, hsa-miR-7110-5p, hsa-miR-7111-3p, hsa-miR-7111-5p, hsa-miR-7113-3p, hsa-miR-7113-5p, hsa-miR-7114-5p, hsa-miR-7150, hsa-miR-7151-3p, hsa-miR-7151-5p, hsa-miR-7152-3p, hsa-miR-7152-5p, hsa-miR-7154-3p, hsa-miR-7155-5p,
hsa-miR-7156-3p, hsa-miR-7157-3p, hsa-miR-7157-5p, hsa-miR-7159-5p, hsa-miR-7160-5p, hsa-miR-7161-5p, hsa-miR-7162-3p, hsa-miR-7162-5p, hsa-miR-744-3p, hsa-miR-744-5p, hsa-miR-758-3p, hsa-miR-759, hsa-miR-760, hsa-miR-761, hsa-miR-764, hsa-miR-765, hsa-miR-766-3p, hsa-miR-766-5p, hsa-miR-767-5p, hsa-miR-769-3p, hsa-miR-769-5p, hsa-miR-770-5p, hsa-miR-7703, hsa-miR-7704, hsa-miR-7843-3p,
hsa-miR-7843-5p, hsa-miR-7845-5p, hsa-miR-7847-3p, hsa-miR-7849-3p, hsa-miR-7850-5p, hsa-miR-7851-3p, hsa-miR-7852-3p, hsa-miR-7854-3p, hsa-miR-7856-5p, hsa-miR-7973, hsa-miR-7975, hsa-miR-7977, hsa-miR-8052, hsa-miR-8054, hsa-miR-8055, hsa-miR-8057, hsa-miR-8058, hsa-miR-8059, hsa-miR-8060, hsa-miR-8062, hsa-miR-8063, hsa-miR-8064, hsa-miR-8068, hsa-miR-8070, hsa-miR-8071,
hsa-miR-8075, hsa-miR-8076, hsa-miR-8079, hsa-miR-8080, hsa-miR-8082, hsa-miR-8083, hsa-miR-8085, hsa-miR-8089, hsa-miR-8485, hsa-miR-873-3p, hsa-miR-877-3p, hsa-miR-877-5p, hsa-miR-885-3p, hsa-miR-887-3p, hsa-miR-887-5p, hsa-miR-888-3p, hsa-miR-889-5p, hsa-miR-890, hsa-miR-892a, hsa-miR-892c-3p, hsa-miR-9-3p, hsa-miR-9-5p, hsa-miR-920, hsa-miR-922, hsa-miR-92a-1-5p,
hsa-miR-92a-2-5p, hsa-miR-92a-3p, hsa-miR-92b-3p, hsa-miR-93-3p, hsa-miR-93-5p, hsa-miR-936, hsa-miR-937-3p, hsa-miR-939-3p, hsa-miR-939-5p, hsa-miR-940, hsa-miR-942-3p, hsa-miR-942-5p, hsa-miR-944, hsa-miR-95-5p, hsa-miR-9500, hsa-miR-96-3p, hsa-miR-96-5p, hsa-miR-98-3p, hsa-miR-98-5p

microRNA set: Cytokine-cytokine receptor interaction
